# carriers

Organism: Homo sapiens
Source: Harmonizome dataset GeneRIF Biological Term Annotations
Set type: biological term
Association: gene-biological term associations from literature-supported statements describing functions of genes
Measurement: association by literature curation

Genes (725):
ABCA1, ABCB1, ABCC2, ABCC6, ABCC8, ABCD1, ABCG2, ABCG5, ABCG8, ACADM, ACAN, ACAT1, ACE, ACHE, ACP1, ACSL5, ACTN3, ACVRL1, ADD1, ADH1B, ADH1C, ADH4, ADIPOQ, ADIPOR1, ADORA2A,
ADPGK, ADRA2A, ADRA2B, ADRB1, ADRB2, ADRB3, AGER, AGL, AGT, AGTR1, AHR, AHSG, AIP, ALAD, ALB, ALDH1A1, ALDH2, ALOX12, ALOX15, ALOX5AP, ALX4, ANGPTL3, ANGPTL4, ANKK1, ANOS1,
ANXA5, APC, APOA1, APOA2, APOA4, APOA5, APOB, APOBEC3A, APOBEC3B, APOC3, APOE, APP, AQP1, AR, ARHGAP26, ARL11, AS3MT, ASAH1, ASIP, ATG16L1, ATG9A, ATM, ATP13A2, ATP6V1B1, ATP7B,
ATR, ATXN2, ATXN7, AURKA, AVPR2, BAP1, BARD1, BAX, BCHE, BCL3, BCL6, BDKRB2, BDNF, BEST1, BLM, BMPR2, BRAF, BRAP, BRCA1, BRCA2, BRCA3, C9orf72, CACNA1C, CACNA1F, CACNA1S,
CADM1, CAMTA1, CAPN10, CASP1, CASP10, CASP8, CAT, CBS, CCDC91, CCK, CCL2, CCN1, CCND1, CCR2, CCR5, CD14, CD24, CD274, CD36, CD3E, CD40LG, CD7, CD82, CDA, CDH1,
CDIPT, CDK1, CDKL5, CDKN1A, CDKN1B, CDKN2A, CDNF, CETP, CFH, CFI, CFTR, CGB3, CHD7, CHEK2, CHM, CHRNA4, CHRNA5, CHRNB2, CIITA, CLCN1, CLDN14, CLOCK, CLPTM1L, CLTC, CLU,
CNGB3, CNOT3, CNR1, CNR2, COCH, COL11A1, COL2A1, COL4A1, COLQ, COMT, CP, CPB2, CR1, CRABP2, CRB1, CRP, CRYAA, CSF2, CTLA4, CTNNB1, CTSD, CX3CR1, CXCL12, CXCL8, CXCR1,
CXCR2, CYBA, CYBB, CYP11A1, CYP17A1, CYP19A1, CYP1A1, CYP1A2, CYP1B1, CYP21A2, CYP26B1, CYP2A6, CYP2C19, CYP2C8, CYP2C9, CYP2D6, CYP2E1, CYP2J2, CYP3A4, CYP3A5, CYP46A1, CYP4F2, CYP4F3, DBH, DDAH2,
DEFB1, DEFB103B, DEPDC5, DICER1, DISC1, DMD, DNAH1, DNAH5, DNAI1, DNM2, DPP6, DRD2, DRD3, DRD4, DSG2, DTNBP1, DYSF, ECE1, EDA, EDN1, EGF, EIF4A3, ENO2, ENPP1, EPCAM,
EPO, ERBB2, ERBB4, ERCC2, ERCC4, ERCC8, ESR1, EZH2, F10, F13A1, F2, F5, F7, F8, FAAH, FABP2, FABP6, FADS2, FAS, FASLG, FASN, FCAR, FCGR2A, FCGR2B, FCGR3A,
FEN1, FGB, FGF2, FGF23, FGF3, FGFR2, FGG, FH, FKBP5, FKTN, FLCN, FLG, FLT3, FMR1, FOXP3, FRA11A, FRMD7, FSHR, FTO, FXN, G6PC2, G6PD, GAB2, GABBR1, GATA4,
GBA1, GC, GCGR, GCH1, GCK, GCKR, GCLM, GDI1, GGA1, GGA2, GGA3, GGCX, GHR, GHRL, GJA5, GJB2, GJB6, GNAS, GNB1, GNB3, GNG2, GNRHR, GOLGA1, GOLGA4, GPX1,
GRIN2A, GRM5, GRN, GSK3B, GSTA1, GSTM1, GSTM3, GSTP1, GSTT1, GYG1, GYS1, HAVCR1, HBA1, HBA2, HBB, HBD, HBE1, HEXA, HFE, HHEX, HIF1A, HIKESHI, HLA-A, HLA-B, HLA-DQB1,
HLA-DRB1, HLA-E, HLA-G, HMGCR, HMOX1, HNF1A, HNF1B, HOXB13, HP, HPRT1, HRC, HRG, HRH1, HRH2, HRH4, HSD3B1, HSPA5, HSPG2, HTR1A, HTR2A, HTR2C, HTRA1, IBD5, ICAM1, IDH1,
IDS, IFIH1, IFNA1, IFNG, IFNL2, IFNL3, IGF1, IGF1R, IGF2, IL10, IL10RA, IL12B, IL13, IL1A, IL1B, IL1R1, IL1RN, IL23R, IL26, IL3, IL4, IL6, IL6R, IL6ST, INS,
INSR, IRS1, IRS2, ITGA2B, ITGB3, JAK2, JCAD, KCNA3, KCNE1, KCNH2, KCNJ10, KCNJ11, KCNJ5, KCNQ1, KCTD10, KDM1A, KDM5C, KIF6, KIR2DS2, KIR3DL1, KIR3DL2, KL, KLHL1, KLK1, KRAS,
KRIT1, KRT16, KRT17, KRT6B, KRT8, LAMA3, LCAT, LCT, LDLR, LDLRAP1, LEPR, LIPA, LIPC, LIPG, LMAN1, LMNA, LPA, LPL, LRRK2, LSP1, LTC4S, M6PR, MAGEE1, MAOA, MAP3K1,
MAPK8IP1, MAPT, MBL2, MC1R, MC3R, MC4R, MDM2, MECP2, MEFV, MEN1, MGMT, MIF, MIR106B, MIR122, MIR146A, MIR149, MIR196A1, MIR34A, MIR511, MIR605, MLH1, MMAB, MMP1, MMP3, MMP7,
MMP9, MORF4L1, MPO, MRE11, MSH2, MSH6, MSTN, MT-ND1, MT-ND4, MT2A, MTHFD1, MTHFR, MTM1, MTNR1B, MTR, MTTP, MUTYH, MVK, MYBPC3, MYH6, MYOC, MYOT, NAT1, NAT2, NBN,
NCOA3, NEFL, NEXN, NF1, NFKB1, NGB, NLGN4X, NME1, NOD2, NOG, NOS3, NOTCH3, NPPA, NPPB, NPY, NQO1, NR1I2, NR3C1, NR3C2, NRG3, NRGN, OGG1, OPA1, OPRM1, OTC,
OXTR, P2RY12, PALB2, PARP1, PCSK1, PCSK9, PDCD1, PDE8B, PEAR1, PEBP1, PECAM1, PER3, PHB1, PHOX2B, PIN1, PINK1, PITPNM3, PKD2, PKP2, PLA2G7, PLCB3, PLD3, PLEKHA3, PLEKHA8, PLEKHG4,
PLIN1, PLN, PMS2, PNPLA3, POLG, POLR1G, POMC, PON1, POU4F3, PPARA, PPARG, PPARGC1A, PPARGC1B, PRKCH, PRKCSH, PRKD1, PRKDC, PRKN, PRKRA, PRL, PRNP, PROCR, PROS1, PRPF31, PRPH2,
PSCA, PSEN1, PSENEN, PTEN, PTF1A, PTGIS, PTGS1, PTGS2, PTPN2, PTPN22, PTPRC, RAB11A, RAB8A, RAD50, RAD51, RAD51D, RAF1, RARRES2, RASSF1, RB1, RBBP8, RECQL4, RET, RNF123, RPGR,
RRAS, RXFP2, RYR1, RYR2, SAA1, SALL4, SAR1A, SCARB1, SCN1A, SCN5A, SCNN1A, SDHB, SDHC, SDHD, SERPINA1, SERPINC1, SERPINE1, SERPINF1, SFTPD, SGCB, SGCE, SGK1, SH2B3, SIGMAR1, SIRT1,
SLC10A2, SLC11A1, SLC11A2, SLC12A2, SLC12A3, SLC15A1, SLC15A2, SLC16A1, SLC16A2, SLC19A1, SLC25A11, SLC25A20, SLC25A23, SLC25A4, SLC26A4, SLC28A1, SLC2A1, SLC30A8, SLC40A1, SLC46A1, SLC51A, SLC51B, SLC6A3, SLC6A4, SLC7A9,
SLC8A1, SLCO1B1, SMAD3, SMC1A, SMN1, SMN2, SNCA, SNX1, SNX18, SNX4, SOCS3, SOD1, SOD2, SOD3, SORL1, SORT1, SOST, SOX10, SPP1, SPTBN2, SRD5A2, SREBF1, STAT4, STX18, SULT1A1,
TAP2, TBC1D4, TBC1D5, TBP, TBX4, TCF7L2, TERC, TERT, TF, TFPI, TFRC, TGFB1, THAP1, THBD, TIMP3, TLR4, TLR5, TLR9, TM4SF20, TM6SF2, TMEM106B, TMEM132D, TNF, TNFAIP3, TNFRSF10A,
TNFRSF11A, TNFRSF11B, TNFRSF1A, TNFSF14, TNNI3, TNNT2, TOMM40, TOP2A, TOR1A, TOX3, TP53, TPH1, TPH2, TPO, TRAPPC2, TRB, TREM2, TSHR, TTR, TXNRD1, TYMS, TYR, UCP1, UCP2, UCP3,
UGT1A1, UGT1A7, UGT1A9, UGT2B10, UPF1, URM1, VAMP7, VDR, VEGFA, VEGFD, VIPR2, VKORC1, VPS41, VWF, WFS1, WNK1, WWC1, WWOX, XPA, XPC, XRCC1, XRCC3, YWHAE, ZNF365, ZNF804A
